Organism: Rattus norvegicus
Source: Gene Ontology annotations
Aspect: molecular function
Evidence codes: IBA biological aspect of ancestor; IDA direct assay; IEA electronic annotation; IPI physical interaction; ISO sequence orthology; TAS traceable author statement

Genes annotated directly (8):
- Igfbp3: enables, IPI with RGD:737149 PMID:9346943; IBA
- Igfbp2: enables, IDA PMID:1709938; IDA PMID:2538475; IPI with Igf2 PMID:2538475; IPI with Igf2 PMID:2974285; 1 more
- Igfbp4: enables, IBA
- Igfbp5: enables, IBA
- Igfbp6: enables, TAS PMID:12175646; IPI with RGD:737149 PMID:7689963; IBA; IEA; 1 more
- Igfbp1: enables, IBA; IEA; ISO
- Insr (insulin receptor): enables, ISO
- Igf2r: enables, IDA PMID:16407557

GO term: insulin-like growth factor II binding
Binding to insulin-like growth factor II.
Identifier: GO:0031995
Synonyms: IGF-II binding
Parent terms: is a insulin-like growth factor binding
